microRNA set: striated muscle contraction
Species: Homo sapiens
Database: miEAA, miRPathDB GO Biological process mature

microRNAs (6):
hsa-miR-133a-3p, hsa-miR-139-5p, hsa-miR-6825-3p, hsa-miR-133b, hsa-miR-1-3p, hsa-miR-196b-5p
